Gene list: alpha-ketoglutarate dehydrogenase deficiency
Species: Homo sapiens
Database: Harmonizome dataset OMIM Gene-Disease Associations
Description: Oxoglutaric aciduria is a very rare tricarboxylic acid cycle disorder (see this term), resulting from a deficiency in alpha-ketoglutarate dehydrogenase (one of the three subunits of the alpha-ketoglutarate dehydrogenase complex), that most often presents in the neonatal period with hypotonia, severe encephalopathy, extrapyramidal signs, pyramidal tract dysfunction and seizures and that frequently results in death in early childhood. Metabolic acidosis, elevated lactate and glutamate levels and variable degrees of glutaric aciduria are noted. Sudden death, myocardiopathy, and hepatic disorders have also been reported in some cases. (Orphanet Rare Disease Ontology, Orphanet_31)
Link: http://www.omim.org/entry/203740
Set type: phenotype
Association: gene-phenotype associations by literature evidence for phenotype-causing gene mutations
Measurement: association by literature curation

Genes (1):
OGDH
